ZNF230 (zinc finger protein 230)
Homo sapiens, ChEA3 tissue library, upper GI

Content: genes co-expressed with the factor in samples of this tissue

Co-expressed genes (300):
AL049794.1, RP11-428L21.2, RP11-359H3.1, PCDHA7, GGNBP1, CICP11, GAB4, SLC25A19, STOML1, ALK, RP11-266L9.1, RPL18P11, UBB, C2orf15, BLACE, TCL1A, C9orf78, BDNF, ARL13B, PAICSP4, NF1P9, RHAG, RP11-1084J3.1, AC002543.2, NRBF2P3,
KRT90P, KRTAP5-7, AC004824.1, AC004824.2, SERPINI1, PRDM13, SPDYE22P, MED16, AMY1A, MYO18A, MINDY4, RUNDC3A, MIEN1, ZSCAN9, CASP16P, RP11-15B17.2, EEF1DP4, ZNF519, CR1L, MAP1LC3B, CDKN2D, RP11-453D16.2, C11orf21, RIPOR3, TRMT112P6,
MTRF1LP1, DCUN1D1, ACSM4, SPMIP3, CHCHD2P3, DMRT2, TUBBP9, CPED1, RP11-348H3.2, MTND2P32, HCRTR2, RPL39L, RP11-366M4.17, TFEC, HHEX, NTAN1P3, PPIAP31, RP11-349N19.2, RP1-140K8.2, RP11-268I9.1, EPB42, RP11-242C24.2, AMY1B, CSNK1G3, PSMC3IP,
DGUOK, HMBS, DGKK, ATG4A, CORO7, MTND1P15, ZNF603P, RP11-710M11.1, RP11-214N15.5, TRIM58, LYL1, RPL5P7, TMCC2, SCNM1, KEL, GAPDHP76, GNGT2, UBA52P6, TMEM14B, RPL34P17, OAZ1, HBBP1, RPL7AP66, TMEM200B, RP11-318K12.1,
RP11-32P22.1, GPATCH11, GCM1, TMPRSS9, DDX25, RPL10P5, RP5-1174J21.2, GSTT4, STMND1, POU2F2, HADHAP1, GMFG, TSPAN32, PHOSPHO1, RNASE1, CCDC62, ZNF556, ALAS2, UBA52P5, MTCYBP28, SIGLEC7, RPL23AP23, METTL6, ROBO2, GYPA,
HSPB2-C11orf52, BPIFC, PLD4, CA13, DPY30, SSX5, CENPC, SLC15A2, ANKRD55, RAB2B, GOSR1, ZNRF2P2, YPEL4, RP11-1029F8.1, HCFC2, NARF, RP11-157G21.2, SLC25A39, ARG1, CHST11, RPL13P2, NPM1P5, RARS2, FRG1JP, RP11-119F7.3,
CTD-2186M15.1, MCUR1, AC111200.2, TPTE2P1, SEC62, ANKRD42, TNF, MS4A4A, HOXA5, SELENBP1, SEPTIN7P2, RPL12P39, ARHGAP42, RP11-548K12.2, SCN2B, KLF1, KCNA5, NTAN1, ZFP1, ATP13A5, FGFR1OP2, ARL4A, RP11-729L2.2, CCDC152, FOLR2,
TUBB1, CHIC2, HBQ1, CREB3L4, FPR1, APOO, TMX3, TXN2, CEP85, SLC7A14, GLI1, RP11-101O6.2, ANKRD39, SDS, HSD11B1L, MRPS35, AHSP, EAF2, HERC2P5, TMEM138, ZNF215, RFX3, HERC2P8, DNM1, LZTS1,
PEX13, MRPS17P1, CTC-563A5.4, RP11-74M13.4, MINDY3, SCB-64M4.1, GPR183, TENT5C, CCNB3P1, ADGRG5, SEC14L1, CD300LB, SLIRP-OT1, RPL21P122, SREK1IP1, MS4A7, RCN3, PLIN5, FBXO9, PSMF1, RPL7P47, RCSD1, CTF1, RPL21P112, LAIR1,
HSPB2, KLHL15, ATF5, LIN54, SGK3, CEP120, MRPS36P1, RAD9B, SLC25A37, BMS1P13, ING1, CSNK2B, ZNF501, CCDC198, FCER1G, CD86, NLGN4X, DNALI1, RPS2P35, DPEP2, SGSM1, MAP7D3, CNRIP1, PPEF1, PCDHA11,
FAM217A, TOGARAM2, BMS1P11, MAP2K5, GMPR, RPL21P7, NLRP3, FTLP3, RPLP2, ZNF20, RP11-648O15.1, RP11-195F19.5, AMD1P3, CTD-2616J11.11, FECH, ATP6AP1L, DLX1, USP9YP4, AGAP4, DOK2, SLC18A1, UBL7, AC104451.2, BID, SLC36A3,
EEF1AKMT3, RALYL, AC018738.2, LPIN2, RPS4XP19, SCAPER, TSPAN17, AHSA2P, CASP8, MTND4P34, TAS2R4, CD33, CYP4X1, SKA2, FBXO44, HAAO, CCR5, KNCN, HYPK, HMGB1P12, RPL23AP93, CTD-3035D6.1, TRIM60P18, RPL34P26, SUCLG2P2
